Compound: WAY-629609
Species: Homo sapiens
Database: Probes & Drugs

Targets (5):
- NPSR1 (neuropeptide S receptor 1): biochemical pActivity 5.5
- KMT2A (lysine methyltransferase 2A): biochemical pActivity 5.15
- TGR: biochemical pActivity 4.4
- ALDH1A1 (aldehyde dehydrogenase 1 family member A1): biochemical pActivity 6.15
- MEN1 (menin 1): biochemical pActivity 5.15
